Organism: Mus musculus
Source: miEAA, TransmiR Transcription factors precursor

microRNAs (659):
mmu-let-7a-2, mmu-let-7a-5p, mmu-let-7c-1, mmu-let-7e, mmu-let-7f-2, mmu-let-7g, mmu-let-7i, mmu-mir-101a, mmu-mir-101b, mmu-mir-101c, mmu-mir-103-1, mmu-mir-103-2, mmu-mir-106a, mmu-mir-106b, mmu-mir-107, mmu-mir-1188, mmu-mir-1190, mmu-mir-1191b, mmu-mir-1192, mmu-mir-1197, mmu-mir-1199, mmu-mir-12180, mmu-mir-12181, mmu-mir-12182, mmu-mir-12184,
mmu-mir-12185, mmu-mir-12186, mmu-mir-12187, mmu-mir-12188, mmu-mir-12191, mmu-mir-12192, mmu-mir-12193, mmu-mir-12194, mmu-mir-12196, mmu-mir-12197, mmu-mir-12201, mmu-mir-12202, mmu-mir-12203, mmu-mir-12205, mmu-mir-1231, mmu-mir-1249, mmu-mir-125a, mmu-mir-125b-2, mmu-mir-126a, mmu-mir-1271, mmu-mir-128-1, mmu-mir-128-2, mmu-mir-129-2, mmu-mir-1291, mmu-mir-1306,
mmu-mir-130a, mmu-mir-130b, mmu-mir-130c, mmu-mir-137, mmu-mir-139, mmu-mir-140, mmu-mir-141, mmu-mir-142b, mmu-mir-143, mmu-mir-144, mmu-mir-145a, mmu-mir-146b, mmu-mir-148a, mmu-mir-148b, mmu-mir-149, mmu-mir-151, mmu-mir-152, mmu-mir-153, mmu-mir-15a, mmu-mir-15b, mmu-mir-16-1, mmu-mir-16-2, mmu-mir-1668, mmu-mir-17, mmu-mir-181c,
mmu-mir-181d, mmu-mir-182, mmu-mir-183, mmu-mir-1839, mmu-mir-184, mmu-mir-1843a, mmu-mir-1843b, mmu-mir-185, mmu-mir-186, mmu-mir-1892, mmu-mir-1893, mmu-mir-1894, mmu-mir-1896, mmu-mir-1898, mmu-mir-18a, mmu-mir-18b, mmu-mir-1900, mmu-mir-1901, mmu-mir-1902, mmu-mir-1903, mmu-mir-1904, mmu-mir-1905, mmu-mir-1907, mmu-mir-191, mmu-mir-192,
mmu-mir-1927, mmu-mir-1929, mmu-mir-1930, mmu-mir-1931, mmu-mir-1932, mmu-mir-1933, mmu-mir-1934, mmu-mir-1936, mmu-mir-1938, mmu-mir-193a, mmu-mir-194-2, mmu-mir-1941, mmu-mir-1942, mmu-mir-1943, mmu-mir-1945, mmu-mir-1946b, mmu-mir-1947, mmu-mir-1948, mmu-mir-1949, mmu-mir-1950, mmu-mir-1951, mmu-mir-1953, mmu-mir-1955, mmu-mir-1956, mmu-mir-1958,
mmu-mir-195a, mmu-mir-1960, mmu-mir-1962, mmu-mir-1963, mmu-mir-1964, mmu-mir-1966, mmu-mir-1967, mmu-mir-1970b, mmu-mir-1970c, mmu-mir-1981, mmu-mir-1982, mmu-mir-1983, mmu-mir-199a-1, mmu-mir-199a-2, mmu-mir-19a, mmu-mir-19b-1, mmu-mir-19b-2, mmu-mir-1b, mmu-mir-200c, mmu-mir-203, mmu-mir-203b, mmu-mir-207, mmu-mir-20a, mmu-mir-20b, mmu-mir-210,
mmu-mir-211, mmu-mir-2139, mmu-mir-214, mmu-mir-219a-1, mmu-mir-219c, mmu-mir-21a, mmu-mir-22, mmu-mir-23b, mmu-mir-24-1, mmu-mir-25, mmu-mir-26a-1, mmu-mir-26a-2, mmu-mir-26b, mmu-mir-27b, mmu-mir-2861, mmu-mir-28a, mmu-mir-290a, mmu-mir-294, mmu-mir-295, mmu-mir-299a, mmu-mir-299b, mmu-mir-301a, mmu-mir-301b, mmu-mir-3057, mmu-mir-3058,
mmu-mir-3061, mmu-mir-3062, mmu-mir-3063, mmu-mir-3064, mmu-mir-3065, mmu-mir-3066, mmu-mir-3067, mmu-mir-3068, mmu-mir-3069, mmu-mir-3071, mmu-mir-3073a, mmu-mir-3073b, mmu-mir-3075, mmu-mir-3076, mmu-mir-3077, mmu-mir-3079, mmu-mir-3081, mmu-mir-3082, mmu-mir-3083, mmu-mir-3083b, mmu-mir-3084-1, mmu-mir-3084-2, mmu-mir-3086, mmu-mir-3087, mmu-mir-3089,
mmu-mir-3091, mmu-mir-3092, mmu-mir-3094, mmu-mir-3095, mmu-mir-3097, mmu-mir-3098, mmu-mir-30c-1, mmu-mir-30d, mmu-mir-30e, mmu-mir-31, mmu-mir-3100, mmu-mir-3101, mmu-mir-3102, mmu-mir-3103, mmu-mir-3104, mmu-mir-3105, mmu-mir-3108, mmu-mir-3112, mmu-mir-3113, mmu-mir-32, mmu-mir-320, mmu-mir-322, mmu-mir-323, mmu-mir-326, mmu-mir-329,
mmu-mir-33, mmu-mir-330, mmu-mir-331, mmu-mir-335, mmu-mir-338, mmu-mir-339, mmu-mir-340, mmu-mir-341, mmu-mir-343, mmu-mir-345, mmu-mir-3473c, mmu-mir-3473d, mmu-mir-3473e, mmu-mir-3473f, mmu-mir-3473g, mmu-mir-3474, mmu-mir-34a, mmu-mir-34b, mmu-mir-34c, mmu-mir-351, mmu-mir-3535, mmu-mir-3569, mmu-mir-3572, mmu-mir-3618, mmu-mir-362,
mmu-mir-363, mmu-mir-375, mmu-mir-378a, mmu-mir-379, mmu-mir-380, mmu-mir-3960, mmu-mir-3965, mmu-mir-3968, mmu-mir-3971, mmu-mir-411, mmu-mir-423, mmu-mir-425, mmu-mir-429, mmu-mir-451a, mmu-mir-455, mmu-mir-466j, mmu-mir-467h, mmu-mir-483, mmu-mir-484, mmu-mir-491, mmu-mir-497a, mmu-mir-497b, mmu-mir-499, mmu-mir-501, mmu-mir-503,
mmu-mir-5046, mmu-mir-5098, mmu-mir-5100, mmu-mir-5101, mmu-mir-5104b, mmu-mir-5107, mmu-mir-5112, mmu-mir-5113, mmu-mir-5114, mmu-mir-5116, mmu-mir-5120, mmu-mir-5121, mmu-mir-5122, mmu-mir-5123, mmu-mir-5124a, mmu-mir-5125, mmu-mir-5128, mmu-mir-5129, mmu-mir-5130, mmu-mir-5131, mmu-mir-5132, mmu-mir-5133, mmu-mir-5134, mmu-mir-5135, mmu-mir-5136,
mmu-mir-546, mmu-mir-5615-1, mmu-mir-5616, mmu-mir-5618, mmu-mir-5619, mmu-mir-5620, mmu-mir-5621, mmu-mir-5622, mmu-mir-5623, mmu-mir-5624, mmu-mir-5627, mmu-mir-5710, mmu-mir-574, mmu-mir-592, mmu-mir-6236, mmu-mir-6239, mmu-mir-6244, mmu-mir-6345, mmu-mir-6351, mmu-mir-6352, mmu-mir-6359, mmu-mir-6369, mmu-mir-6371, mmu-mir-6374, mmu-mir-6376,
mmu-mir-6384, mmu-mir-6387, mmu-mir-6391, mmu-mir-6392, mmu-mir-6397, mmu-mir-6398, mmu-mir-6399, mmu-mir-6400, mmu-mir-6402, mmu-mir-6403, mmu-mir-6406, mmu-mir-6407, mmu-mir-6409, mmu-mir-6418, mmu-mir-6516, mmu-mir-652, mmu-mir-6538, mmu-mir-6539, mmu-mir-6541, mmu-mir-6546, mmu-mir-664, mmu-mir-671, mmu-mir-6715, mmu-mir-672, mmu-mir-673,
mmu-mir-6769b, mmu-mir-677, mmu-mir-678, mmu-mir-681, mmu-mir-682, mmu-mir-686, mmu-mir-687, mmu-mir-688, mmu-mir-6896, mmu-mir-6897, mmu-mir-6898, mmu-mir-6899, mmu-mir-6900, mmu-mir-6902, mmu-mir-6903, mmu-mir-6904, mmu-mir-6905, mmu-mir-6906, mmu-mir-6907, mmu-mir-6908, mmu-mir-6909, mmu-mir-691, mmu-mir-6910, mmu-mir-6911, mmu-mir-6912,
mmu-mir-6913, mmu-mir-6914, mmu-mir-6915, mmu-mir-6916, mmu-mir-6917, mmu-mir-6918, mmu-mir-6919, mmu-mir-692-2, mmu-mir-6920, mmu-mir-6921, mmu-mir-6922, mmu-mir-6924, mmu-mir-6925, mmu-mir-6926, mmu-mir-6927, mmu-mir-6928, mmu-mir-6929, mmu-mir-693, mmu-mir-6930, mmu-mir-6931, mmu-mir-6932, mmu-mir-6933, mmu-mir-6934, mmu-mir-6935, mmu-mir-6936,
mmu-mir-6937, mmu-mir-6938, mmu-mir-6939, mmu-mir-694, mmu-mir-6940, mmu-mir-6941, mmu-mir-6942, mmu-mir-6943, mmu-mir-6944, mmu-mir-6945, mmu-mir-6946, mmu-mir-6947, mmu-mir-6948, mmu-mir-695, mmu-mir-6951, mmu-mir-6952, mmu-mir-6953, mmu-mir-6954, mmu-mir-6955, mmu-mir-6956, mmu-mir-6957, mmu-mir-6958, mmu-mir-6959, mmu-mir-6960, mmu-mir-6962,
mmu-mir-6963, mmu-mir-6964, mmu-mir-6965, mmu-mir-6966, mmu-mir-6967-1, mmu-mir-6967-2, mmu-mir-6968, mmu-mir-697, mmu-mir-6970, mmu-mir-6971, mmu-mir-6972, mmu-mir-6973a, mmu-mir-6975, mmu-mir-6976, mmu-mir-6977, mmu-mir-6978, mmu-mir-6979, mmu-mir-6980, mmu-mir-6981, mmu-mir-6982, mmu-mir-6984, mmu-mir-6985, mmu-mir-6986, mmu-mir-6987, mmu-mir-6988,
mmu-mir-6990, mmu-mir-6991, mmu-mir-6992, mmu-mir-6993, mmu-mir-6994, mmu-mir-6995, mmu-mir-6996, mmu-mir-6997, mmu-mir-6998, mmu-mir-6999, mmu-mir-700, mmu-mir-7000, mmu-mir-7001, mmu-mir-7002, mmu-mir-7003, mmu-mir-7004, mmu-mir-7005, mmu-mir-7006, mmu-mir-7008, mmu-mir-7009, mmu-mir-701, mmu-mir-7010, mmu-mir-7011, mmu-mir-7012, mmu-mir-7013,
mmu-mir-7015, mmu-mir-7016, mmu-mir-7017, mmu-mir-7018, mmu-mir-7019, mmu-mir-702, mmu-mir-7020, mmu-mir-7021, mmu-mir-7023, mmu-mir-7024, mmu-mir-7025, mmu-mir-7026, mmu-mir-7027, mmu-mir-7028, mmu-mir-7029, mmu-mir-7030, mmu-mir-7031, mmu-mir-7032, mmu-mir-7033, mmu-mir-7034, mmu-mir-7035, mmu-mir-7036a, mmu-mir-7036b, mmu-mir-7037, mmu-mir-7038,
mmu-mir-7039, mmu-mir-704, mmu-mir-7040, mmu-mir-7041, mmu-mir-7042, mmu-mir-7043, mmu-mir-7045, mmu-mir-7046, mmu-mir-7047, mmu-mir-7048, mmu-mir-7049, mmu-mir-705, mmu-mir-7050, mmu-mir-7051, mmu-mir-7052, mmu-mir-7053, mmu-mir-7054, mmu-mir-7055, mmu-mir-7057, mmu-mir-7058, mmu-mir-7059, mmu-mir-706, mmu-mir-7060, mmu-mir-7061, mmu-mir-7063,
mmu-mir-7064, mmu-mir-7065, mmu-mir-7067, mmu-mir-7068, mmu-mir-7069, mmu-mir-707, mmu-mir-7070, mmu-mir-7071, mmu-mir-7072, mmu-mir-7073, mmu-mir-7074, mmu-mir-7075, mmu-mir-7077, mmu-mir-7078, mmu-mir-7079, mmu-mir-7080, mmu-mir-7081, mmu-mir-7082, mmu-mir-7083, mmu-mir-7084, mmu-mir-7085, mmu-mir-7087, mmu-mir-7088, mmu-mir-7089, mmu-mir-709,
mmu-mir-7090, mmu-mir-7091, mmu-mir-7092, mmu-mir-711, mmu-mir-7115, mmu-mir-7116, mmu-mir-7117, mmu-mir-7118, mmu-mir-7119, mmu-mir-713, mmu-mir-717, mmu-mir-718, mmu-mir-719, mmu-mir-7212, mmu-mir-7219, mmu-mir-7220, mmu-mir-7225, mmu-mir-7226, mmu-mir-7227, mmu-mir-7229, mmu-mir-7231, mmu-mir-7235, mmu-mir-7236, mmu-mir-7237, mmu-mir-7240,
mmu-mir-7243, mmu-mir-744, mmu-mir-7578, mmu-mir-758, mmu-mir-760, mmu-mir-761, mmu-mir-762, mmu-mir-763, mmu-mir-7646, mmu-mir-7647, mmu-mir-7648, mmu-mir-7650, mmu-mir-7651, mmu-mir-7652, mmu-mir-7653, mmu-mir-7654, mmu-mir-7655, mmu-mir-7657, mmu-mir-7658, mmu-mir-7659, mmu-mir-7660, mmu-mir-7661, mmu-mir-7662, mmu-mir-7663, mmu-mir-7664,
mmu-mir-7665, mmu-mir-7666, mmu-mir-7668, mmu-mir-7669, mmu-mir-7670, mmu-mir-7671, mmu-mir-7672, mmu-mir-7674, mmu-mir-7675, mmu-mir-7676-2, mmu-mir-7677, mmu-mir-7678, mmu-mir-7682, mmu-mir-7683, mmu-mir-7684, mmu-mir-7687, mmu-mir-7a-1, mmu-mir-802, mmu-mir-804, mmu-mir-8092, mmu-mir-8093, mmu-mir-8094, mmu-mir-8095, mmu-mir-8096, mmu-mir-8097,
mmu-mir-8098, mmu-mir-8100, mmu-mir-8101, mmu-mir-8102, mmu-mir-8103, mmu-mir-8104, mmu-mir-8105, mmu-mir-8106, mmu-mir-8107, mmu-mir-8108, mmu-mir-8109, mmu-mir-8111, mmu-mir-8112, mmu-mir-8113, mmu-mir-8114, mmu-mir-8115, mmu-mir-8116, mmu-mir-8120, mmu-mir-872, mmu-mir-877, mmu-mir-879, mmu-mir-9-2, mmu-mir-9-3, mmu-mir-92a-1, mmu-mir-92a-2,
mmu-mir-92b, mmu-mir-93, mmu-mir-935, mmu-mir-96, mmu-mir-9718, mmu-mir-9769, mmu-mir-98, mmu-mir-99a, mmu-mir-99b

microRNA set: Myc
